Disease: type I complement component 8 deficiency
Species: Homo sapiens
Database: Rat Genome Database disease ontology annotations
Description: A complement deficiency that is characterized by deficiency of the alpha subunit of complement protein 8, which causes increased susceptibility to recurrent bacterial infections, especially to Neisseria meningitidis, and has material basis in autosomal recessive inheritance of mutation in the C8A gene, which produces the alpha subunit of complement component 8 important in forming membrane attack complexes.
Identifier: DOID:0060301
Synonyms: C8AG DEFICIENCY; C8 ALPHA-GAMMA DEFICIENCY; C8A-RELATED CONDITION; C8D1; C8 deficiency type I
Parent terms: is a hypersensitivity reaction type III disease; is a complement deficiency
Evidence codes: IAGP association of genotype and phenotype

Genes annotated directly (1):
- C8A (complement C8 alpha chain): IAGP from OMIM; IAGP from ClinVar PMID:16199547; IAGP from ClinVar PMID:25741868; 1 more
